# NCI-H2596

Organism: Homo sapiens
Source: Harmonizome dataset Klijn et al., Nat. Biotechnol., 2015 Cell Line Gene Expression Profiles
Set type: cell line
Association: gene-cell line associations by differential expression of gene across cell lines
Measurement: gene expression by RNA-seq

cell line derived from lung (Klijn et al., Nat. Biotechnol., 2015)

High expression (643):
NISCH, CARNS1, SBSPON, AFDN, TMEM151A, SPTAN1, CAMK2A, IGFALS, RSPO1, C1QL1, NPHP3, JMJD1C-AS1, CDK18, SLC41A1, SERPINE3, TRPC1, PLA2G4C, ITSN1, NACC2, TNNC1, RIPOR1, ACTA1, DCAF6, SLC2A6, USP54,
FSTL3, ARHGEF17, RUFY2, ZNF579, SARM1, PHLPP2, MRAS, CYBRD1, LOC653160, CLDN15, ARHGEF10, GDPD5, CAMSAP2, RABGGTA, LRRC1, MPZL1, SMPD3, ACO1, TLN1, TGM1, PIP5K1A, CFB, LOC100505942, WNT2B, DAG1,
P4HTM, SLC46A1, PAPLN, DUSP1, TMEM43, PDZD2, GPRASP1, UBC, SCN1B, MEGF6, SCAF11, SPEG, ADI1, PPP1R12A, SLC7A7, CRIM1, ITGA10, ARID4B, ARL8A, CFAP57, KCTD10, DVL3, TPM2, GADD45B, C1orf198,
KNDC1, ACTA2, LINC02901, SEMA3F-AS1, KANK1, TNFAIP1, THAP8, RGS11, XPC, LAMB2, MYL12A, MAP4, RUSC2, RASAL2-AS1, PKD1L2, UTRN, STK38, HACD2, NPHP3-ACAD11, LETM2, ARF4, MAP3K20, ZFR2, DOCK3, STXBP5-AS1,
RBM5, HABP4, ARPC5, TUFT1, SERINC1, RNF145, DIS3L2, PPM1H, PLEKHH2, NEXN, LIMS2, UBE2H, MGARP, ATP2B4, THSD1, DOCK5, WWC2, CAP2, SH2D4A, LHX4, PPP2CB, BICDL1, VTN, CLIP3, CNN2,
MATN2, CUL4B, CA11, FHIP2B, GPX1, TOR1AIP2, LMOD1, PALS1, ADGRG2, REC8, MYL9, ARL2BP, ZBTB47, HGSNAT, CUX1, GPRASP2, SSC4D, CHD5, CLIP1, MPC2, ARMCX5-GPRASP2, ZNF641, APP, YTHDC2, FBXW11,
FERMT2, QSOX1, DYNC1H1, LOC100287837, OXTR, LEPROT, PHTF2, DUSP3, CCN1, IP6K2, YTHDF3, TAGLN, KLHL22, RNF146, CEBPB, PTPN14, MYL6, RASAL2, NCK1, CLHC1, RAF1, MEIS3, TTLL3, ENTPD4, UBFD1,
TMF1, ICAM1, PNPLA6, KDM6A, ATP2C1, ARHGEF28, MYRF, DCAF8, PIAS3, SSH3, CCDC148, ADAMTS7, CNN1, SLC16A4, BEGAIN, SCARA3, ZFAND3, FGF18, BFSP1, PSAP, OBSL1, CCN2, RBM5-AS1, FBXO2, MELTF-AS1,
ABI2, CLIC4, ABL2, ATP7B, AMOTL2, EGLN1, CTIF, C1GALT1C1, TCEAL3, WBP2, VASN, ISYNA1, AP2M1, NUAK2, SNX24, BCLAF3, DNAJC6, HACD1, KCNC4, RILPL1, GRAMD1A, RAB11FIP3, HEG1, TSPYL4, TCAF1,
DMTN, LCAT, AHI1, PAWR, RAB29, ZNF117, ST7L, ATOSB, WFDC21P, VPS37A, FAM228B, ARL4D, KIF17, ATXN2, MAP3K20-AS1, RNF11, ISCA1, WTIP, SLC9A7, IQCN, MAU2, CTNNAL1, BOK, MELTF, PCDHB14,
LRRFIP2, GTF2H5, GSDME, YJEFN3, THBS3, NTN1, PLEKHG4B, SPRN, RARRES1, KTN1, DAGLB, PDCD6IP, PTPRM, LOC100129550, STXBP2, LOC100287290, DALRD3, COL11A2, TNXB, TSPAN9, MON2, NCSTN, KCTD20, AHSA2P, FZD2,
CDC42EP2, DUOX1, UNC5B, TXNRD3, RPL23AP53, ANO6, ANXA11, SPIRE1, APLP2, PDLIM2, CCDC191, ARHGEF26, VLDLR, AKR1B1, REEP3, UBA3, NECTIN2, CHPF, LRRN4CL, MYH3, CRLS1, PEA15, NFIC, FSTL1, COLGALT2,
C5orf24, PEAR1, PACS1, PPME1, SLMAP, TAGLN2, IP6K1, CLSTN3, PTPN1, DMPK, TFE3, GFM2, DAGLA, PGBD3, SEPTIN2, RSPRY1, NBR1, ZDHHC7, ARHGEF3, DAB2, LOC100506257, ANKRD36BP1, KLC2, TMEM115, SIN3B,
RNF38, SCARF2, NCOA4, MOV10, HEMK2, TCEAL1, SAMD8, FLNC, SEC22C, RNF41, SPAG9, ASPHD1, FAM120B, ZNF23, LATS2, NUDT18, WNT4, ZSWIM8-AS1, LOC100288152, HHIPL2, RECK, NEO1, BCAR1, CLN8, ZSWIM8,
UBE2Z, RBMS2, CREBBP, SPARC, TOR1A, C5orf15, ADGRG6, PKP4, DYNC2LI1, TASOR, SOD2, UBE3B, WWC1, NAV3, LHX4-AS1, CCDC92, SH3TC1, DAPK3, PPP1R13B, GADD45A, PLS3, FBXO44, BMP1, SKIC2, STK10,
STRADA, RIC1, NPHP3-AS1, PIEZO1, TM4SF1, LINC01004, CNEP1R1, GIT2, FUT2BP, ATG7, FSCN2, MIR4749, USP2, EFEMP2, GABARAPL1, RIMKLB, TPPP, ADCY10, APPBP2, HPD, ANTXR1, SEMA6B, CYTH3, WDR26, TPRA1,
MSRA, TUBA8, TNPO1, SYT15, TMEM40, GTF2F1, RRAGB, POLK, WSB1, KCND1, FGFR1, OCRL, STX6, ZNF44, GRHPR, ZSWIM6, SSC5D, FAM120C, QRICH1, FGF2, H2BC4, KCTD15, RGS5, GLIS2, DNAI4,
SEMA3C, MED23, ARPC4-TTLL3, DPP3, LYRM9, ZSWIM4, MIR637, NOTCH1, ALDH3B1, RFX2, SUN1, IL32, WNT9A, PRPS1, TBCE, BRD8, ATP11C, CD99L2, PJA2, PHACTR1, UNC119, LDB3, LINC01000, MYL12B, MMP15,
SNX3, CPLANE1, CNTNAP1, CEBPD, PTPRS, AGPAT3, NFYB, GOLGA4, CTTNBP2NL, PHLDB1, PPL, SETMAR, PLPPR3, TCEAL4, KLF2, DENND3, MTMR10, LOC100294033, PTOV1-AS1, GOLIM4, IL17RA, WDR6, SLC12A4, TAP1, SAR1A,
FBXL2, GRIP1, PIGS, PDHB, ZDHHC8, SUMF1, KANK2, TNFRSF10D, FAM177A1, PBX3, CLINT1, DZIP1L, SLC26A11, MSLN, DECR2, GPX4, LY6G5B, BTG3, MYADM, GAL3ST3, PTK2B, DLG1, NOX1, STK11IP, WWC3,
TIMP2, LOC100133039, CAND2, ACHE, FOXC1, ADAM9, ITPR1, AGRN, ACACB, SKP1, NPEPL1, DYNLT4, ZNF224, B4GALT4, PYGM, ETV7, GGN, IQSEC2, GARRE1, ERV3-1, DENND1A, MIR23AHG, CSRNP2, SNX14, NINJ1,
BAIAP2, ATXN7, UBQLN2, APLP1, NAXE, SH2D5, JMJD1C, FADS3, TICAM1, TCF7L1, ITGAM, RAD52, RHOA, KLHL31, ZNF529, C2CD3, BEX3, WASHC2A, HAGH, L3MBTL3, ZNF197, PTPN23, SCD5, ZBTB22, PAK4,
KCTD13, PEX6, OXSR1, BBS2, PLXNA1, MFAP2, HTR7P1, UBLCP1, VANGL2, WASF1, FZD6, RAB5A, MAFK, PITPNM3, BEND3P3, HEXIM1, TUBB6, SH3KBP1, LOC441124, FBXW8, ITGB2, GPR62, BCO2, RELB, ARHGAP45,
PILRB, PTTG1IP, KLC3, TSPYL1, TMEM245, PPP1R3F, ARID5B, FAM174A, CTNNA1, SLC31A2, DRC2, LOC100130548, RNF207, MAP1B, PODNL1, MDGA1, LIF, UPB1, ARHGAP23, DYNC1LI2, EXOC8, USP4, CMYA5, ZNF182, STAT3,
ZNF655, GPX8, EIF4EBP3, LOC100379224, EMILIN3, ACBD3, CEACAM19, USP9X, JAKMIP3, ERCC6, ANK1, PPP1R21, BID, CFAP221, ACAP2, NEXN-AS1, SEMA3F, ACAD11, DHDDS, ZNF585B, LRRC37A3, IL6ST, NPR3, GOLGA2, SMARCA1,
ERCC2, SLC44A2, SRF, ATP6V1E1, PLXNB1, TMEM248, CREBRF, RNPEP, BAX, NCKAP5L, TBC1D9, PARP3, MIR22HG, ZYX, CYLD, C22orf23, RNF123, SLC7A6

Low expression (918):
CHID1, KAZALD1, C17orf100, UBL7-DT, GNPNAT1, ATG4C, TMEM52, MAMSTR, SLC17A7, ACTR5, MTFP1, PRCP, NUDT8, EMILIN1, FUT2, RAD51B, PPP4R1L, SCPEP1, IFT74, LOC100131262, SFXN2, MORN3, GTSE1-DT, MED12, DDT,
ICMT-DT, PLAA, NAGA, TALDO1, NHEJ1, AP1AR, CCDC81, CFAP68, DPH1, PER1, ENTPD1-AS1, UBE3D, SLC35D4, STN1, CHCHD10, CWF19L2, SLC10A7, TBX6, IFI27L1, LOC642423, PLAG1, CATSPER2P1, TMEM126B, ATP23, LIN54,
SMAP2, RBPJ, DECR1, DDTL, LOC399900, GPR19, LOC645405, SNORA3A, APOBEC3A, PTPN18, LOC145783, TMEM218, PTENP1, FBXO48, ING1, IKZF5, MISFA, SLC12A5, RAP2A, ZNF212, DCLRE1C, SFR1, SHMT1, OLMALINC, LOC100506127,
FOCAD, LOC100507395, MCAT, HMBS, GOLGA2P7, NUP50, CCDC74A, UBL4A, LYRM7, SLC29A1, PDIA3P1, FAM76A, DLG2, TOLLIP-DT, TCN2, NF2, MTHFD2L, LOC440300, SDAD1, ST6GALNAC4, NOA1, DANCR, ZNF232, RNF24, DEPDC4,
MRPS31, ALG1L1P, C22orf15, RAET1K, TMEM256, SNORA23, PPFIA3, MRM3, MGA, SAMD13, LMNB1, MRPL1, FDXACB1, SLC18B1, ZNF398, SLC1A5, SLC68A1, SLC39A4, NCAPH2, LRRC75A, RPS19BP1, DPAGT1, ZBTB49, STEAP1, SUV39H2,
LRRC28, BORA, LOC285074, RHEBL1, STK17B, BTBD18, PPM1N, SPTY2D1, FRAT2, TIGD4, TDRKH, GRPEL1, TXN2, PARP16, NTHL1, HELB, FBXO7, SFXN4, SIGLEC10, LIAS, TWNK, TEKT4P2, MRPL57, NFYC, ZNF252P-AS1,
SNORD118, CFAP43, NDUFA6, RUMY1, ABCD3, ZFYVE19, RPUSD2, RENBP, ALKBH5, CRYBB2P1, SPAG4, CCDC163, DSCC1, PDK3, RBBP9, MOB3B, DCLRE1A, ALKBH8, PNP, RPS6KA5, FOXN3-AS1, NKAPP1, PFKFB4, MSMO1, TMEM131L,
TMEM107, KIF11, DRG1, NUP54, PITPNA-AS1, ADAT2, SPCS2P4, MIPEP, SLC2A4, NET1, MYADML2, DCUN1D5, APOC1, LYSMD4, POLDIP3, CA5B, CC2D2B, SRSF8, PLCD1, DLAT, ANKRD49, RAB33B, LOC143188, LOC100507258, INE2,
SAAL1, MRFAP1L1, IER3, ZNF774, MLXIP, METTL16, RASIP1, NAF1, THOC5, SNHG29, FGFBP3, NHLRC2, MTAP, CARS1, ADGRF3, FRRS1, FOXRED1, RDH11, CNNM2, PGCKA1, YOD1, OVCA2, CTNNBL1, HASPIN, SLC27A5,
LINC03124, HMGB1, NHLRC4, ATPAF2, YARS1, APOBEC3B, SETDB2, SLK, GK, AXDND1, ADAMTS4, COPS3, CFAP96, DDIAS, CHKA, PRRG2, BOLA2B, ELL3, MRPL48, MIS12, TOP1MT, DLEU1, AFG2B, TIMM8B, BCCIP,
ACP5, MKS1, RPP30, PSD, AIRIM, CTDSPL2, PIGA, SLC7A11-AS1, GRIN2D, SLC5A4, SCFD2, TIPIN, GDF9, ASB13, RADX, TMEM223, PEMT, PA2G4P4, PDSS1, MARCHF9, GLCE, OIP5, SNRPD1, ACAT1, SERGEF,
HDAC1, FDX1, PANK1, TSLIG3B, LOC100507002, MIR2110, RMI2, RPL13P5, ZNF770, FKBPL, PCGF6, RLF, SLC11A1, ARHGEF19, ZNF70, GALK2, TLR1, PIN4P1, UGDH, GAR1, GALM, LINC01128, PDK1, BLM, FTH1P3,
KIF20B, LOC344967, UFSP2, TFAP4, DCPH1, COA1, RPS13, ANKRD36C, ADGRV1, MAP2K6, RAB30-DT, FAM86C1P, RPP25, WDR76, ATE1, LOC100507554, SELENOM, LOC100508408, PRX, GPT2, SMIM45, IMP3, AFG2A, ENDOD1, SLC7A11,
CENPU, NOLC1, NARS2, CDK5, DARS2, HNRNPA1L2, PDCD11, ZBTB3, ARHGAP11A, UCHL3, MIEF1, RBL1, NSUN6, LOC100507460, ADISSP, KNSTRN, F12, TMED10P1, USP28, TAF5, ANKRD37, RNFT2, EXOSC4, SRRD, SNORD20,
C11ORF48, BUB1B, TPST2, KLHL9, ALG9, THAP9, POLR3G, CORT, FHAD1, ABRAXAS2, PPP1R2B, NIPSNAP1, TMEM62, AGO2, TNFSF13B, ULBP1, SUGT1P3, MRE11, LYPLAL1, LOC283588, DLEU2, C1QBP, CCNA2, ARHGAP19, NAP1L4,
SNRPD3, AQP3, ELP5, PPIP5K1, RFC3, FAM13A-AS1, FAM86JP, RAB38, SMDT1, NOL10, EXOSC9, EIF3A, ODAD3, UBOX5, BUB3, SLC7A5P1, NPM3, DRC3, LNP1, LOC100507412, SMNDC1, CDK5RAP1, LOC391322, ZSWIM3, MCM5,
CLPB, CCDC88B, GEMIN8P4, PHF5A, SMC1B, TTLL12, MAST1, PFKFB2, NIF3L1, EED, TOP3A, VWA1, SLBP, NUP98, H2BC7, NPAT, RCC1, LOC143666, CDIN1, TRPV2, DNTTIP1, CHAF1B, CDC25B, PECR, CPED1,
GLUD1, MACROD1, CASP7, SKA3, SEPTIN11, TMEM97, LOC100506286, SBF2-AS1, NABP2, UBE2K, SMYD4, RNF26, NSMCE4A, ADD3-AS1, CENPS-CORT, PGBD4, CCDC134, CHAC1, UQCR10, GGCT, PHF11, POLR1H, GHDC, CTR9, TAB1,
AOX2P, WDR74, LIPA, MRPL16, GCLC, EIF3L, GSTCD, SC5D, CLP1, RRP8, FRG1, CDC7, PGAP2, LOC100507670, MT-TM, UPF2, TLDC2, MINDY1, FBXL15, ARHGAP19-SLIT1, SMARCB1, ZBED4, GANC, GPD1L, EAF2,
HSCB, ZNF283, MT-TF, ABCF2, ISOC1, PPID, STEEP1, MRPS15, PUSL1, IPO7, UQCC3, IDI2-AS1, SPATA13, USP3-AS1, MCM2, FAM81A, DPM3, IDI1, KHK, CCDC87, METTL8, TMEM11, MTIF2, SHC4, GID4,
MRPS18B, MFAP1, TNFSF13, NUP43, THNSL1, KATNBL1P6, NOP14, ZNF252P, LOC730081, NFXL1, HK2, NR6A1, AQR, CCNF, SPCS2, CUL2, ZCCHC4, EMC6, VSIG10L, CAMKMT, ATP5MC1, CYB5A, SORBS1, FOSB, PDXP,
FNIP2, LOC100508782, C4orf33, E2F8, GPHN, FBXO5, TMX2, MRPL43, DSTNP2, ABCE1, ATF4, ZNF286A, HM13, IGFLR1, IMP4, PRR34, DHRS7B, RRM2, STK38L, CTDNEP1, PDE3B, CES3, THAP11, CLUH, TBC1D31,
EGR2, LOC100294145, LIPE, VTI1A, ANK3, GSTO2, DHRS13, SNORD16, GGA1, NKAPD1, POLR1B, FANCC, PIGU, SNORD25, DNTTIP2, TUBGCP4, NUB1, PTPN4, ENTPD1, SELENOI, TIMM10, REEP6, SCO2, STX18-AS1, FAAP24,
BOLA2, TMEM38B, MIR4741, LCOR, NDUFB8, MRTO4, HYKK, NEMP1, SMC3, BCS1L, NUDT4B, SENP3-EIF4A1, SNORD26, SNORA26, CGRRF1, PSMA1, PUS3, DCTPP1, LOC100134822, USP3, BRI3BP, GLOD4, NUFIP1, CHAD, OBI1,
DDX6, PRIM1, CENPA, PNRC2, SNHG33, RPUSD4, RPLP2, TMEM53, SLC37A4, ACYP1, EEF2K, MTPAP, SCLT1, PIH1D2, CEP126, RBBP8, PLK4, ARFIP1, MND1, PGPEP1, ZMAT5, AAAS, ZNF282, EXOSC5, L2HGDH,
DCK, GALT, ZNF684, CASP9, MINAR1, EFNA3, MEN1, AKNA, CUTC, BTG1, RPS25, TFIP11, SPATA6L, IFI30, DHX35, CMSS1, NFIL3, FAM53B, INO80, ZNF697, IFIT5, EXOSC8, SAMM50, SREBF2, LOC644762,
EIF4A1, NBPF1, CYP51A1, FAM135A, TBC1D14, ZDHHC16, EIF3J, PGAM1, ROCK1P1, TRIB3, USP39, SLC25A35, THEMIS2, DBF4, MRPS5, CHCHD7, ELOVL6, SEC11C, TPX2, LRRC8B, DDX10, RANGRF, GGT7, NIPA2, GRAMD1C,
SMCR8, ZNF815P, AUH, PDIK1L, LOC100506248, MRPL2, STAMBPL1, TSPAN13, AEBP1, GMDS, LYPD3, RNF113A, PITRM1, COX10, ARID3B, GTPBP4, SHPK, SURF2, MVK, GCDH, RGS14, CAPN11, C12orf60, PCCA, SDHAF3,
TMUB1, MAD2L1, MGST1, LOC100507599, MKKS, LYAR, EXOSC1, TBXAS1, CCDC192, PES1, DNMT3B, RSL24D1, ACER3, SEPTIN8, SSU72, TMEM87A, DDX11-AS1, GINS1, MECR, PANK2, ALG12, DNAJC17, N4BP2, TPTE2P5, MCMBP,
SMG1P2, MOB2, NUDT5, TSR1, RDH12, GUF1, TIMM10B, PAGR1, THAP12, LOC100129931, SIGIRR, DCXR, ABCB9, UPK2, ARMH3, ENOPH1, SNORA40, STARD7, TAF3, TAF1D, RNF138, PTPRN, FOXN2, INTS12, C9orf43,
ADD3, SSRP1, GGT1, SNORD14B, ALDH1L2, WAPL, HPF1, DCAF4L1, IQCH-AS1, LOC401010, SLC25A33, TTI1, ADGRE5, ELMO2, GPAM, PSMD13, SRP54-AS1, MAZ, PLCXD2, B9D1, ASCC2, HSD17B11, CDKN2AIP, FOXO3B, MTRNR2L8,
CENPS, LOC148709, STPG3, AURKB, RNASEH2B, GABPB1, ATP5IF1, MTRF1L, RMC1, ACSF2, PSTK, RBX1, TRA2B, SENP3, TASP1, ZW10, ENO1-AS1, ZDHHC20, LOC145837, CEP128, MAOA, TMEM184C, MIR210HG, SH3BP1, CRADD,
CMBL, DARS1, UBALD2, RPS3A, STX10, KLHL8, FAM13A, TRIM2, LOC730257, LDHA, PPCDC, RNF157-AS1, CRACR2B, LRRC37A4P, ATL2, ACVR1C, NCAPH, CHEK1, CTBP1-DT, ZNF593, PITPNC1, CNBD2, LOH12CR2, PROSER1, PRPF8,
LRP2BP, CEP250, MCM10, YBX2, SLC7A1, DRC1, MTRF1, RPL5, NRXN2, ST7-OT3, ARL3, HAUS2, AK2, MUTYH, NAA15, DNAH6, MLLT10, GUSBP2, CSK, METTL2A, SEPTIN1, PRDM1, TMEM169, RPL23AP7, POC1B-GALNT4,
CAMKK1, PELP1, ABRAXAS1, CHRAC1, SAMHD1, MRPS18C, DPCD, TKTL1, MATCAP1, AUNIP, ZNG1E, ZCCHC17, TOP1, AGL, SF3A3, CDC123, CTH, ATAD3C, RPS21, MYH11, ADSL, DDC, PPTC7, NXT1, SORD,
TNFSF10, MIPEPP3, UBE2C, HYAL3, CYP51A1-AS1, CHAMP1, DVL2, TTC41P, PPRC1, EEF1AKMT2, HOXA5, GRK6, XRCC6, IFT46, DHRS2, FMN1, CIB2, LOC100289097, PRR34-AS1, COLEC11, AP4B1-AS1, TRMU, NOD1, ST7-AS1, PGD,
PITRM1-AS1, SPEN-AS1, CUL1, APOBEC3D, BBS7, CWF19L1, FARSB, RBMXL1, CHKB-DT, GLRX5, ERG28, CAB39L, SLC12A2-DT, TCF19, ANP32A, GOT1, ZNF286B, MTHFD2
